absent pharyngeal arches
Mus musculus (genes given as human orthologs), Harmonizome dataset MPO Gene-Phenotype Associations

missing the transient structures of the embryo that develop into regions of the head, neck and ears (Mammalian Phenotype Ontology, MP_0003874)

Link: http://www.informatics.jax.org/searches/Phat.cgi?id=MP:0003874
Set type: phenotype
Association: gene-phenotype associations from phenotyping studies of knockout mice
Measurement: association by various assays depending on phenotype

Genes (10):
- HAND2 (heart and neural crest derivatives expressed 2)
- ELP1 (elongator acetyltransferase complex subunit 1)
- CHRD (chordin)
- TBX1 (T-box transcription factor 1)
- ALDH1A2 (aldehyde dehydrogenase 1 family member A2)
- PDPK1 (3-phosphoinositide dependent protein kinase 1)
- RDH10 (retinol dehydrogenase 10)
- OVOL2 (ovo like zinc finger 2)
- FOXI3 (forkhead box I3)
- OTX2 (orthodenticle homeobox 2)
